Organism: Homo sapiens
Source: miEAA, miRPathDB GO Molecular function mature

microRNAs (4):
hsa-miR-4422 hsa-miR-4713-5p hsa-miR-629-3p hsa-miR-6867-3p

microRNA set: folic acid transmembrane transporter activity
